# Coffin-Siris syndrome 11

Organism: Drosophila melanogaster
Source: Alliance of Genome Resources disease annotations
Evidence codes: IEA electronic annotation

A Coffin-Siris syndrome characterized by global developmental delay and impaired intellectual development associated with hypotonia, feeding difficulties, and variable dysmorphic features that has material basis in heterozygous mutation in the SMARCD1 gene on chromosome 12q13.12.

Associated genes (1):
- Bap60 (Brahma associated protein 60kD): implicated via orthology, IEA based on SMARCD1 (Hsa)

Identifier: DOID:0112372
Synonyms: CSS11
Parent terms: is a Coffin-Siris syndrome
